Organism: Homo sapiens
Source: GTRD 20.06 (part 10 of 11)
Method: at least one ChIP-seq meta-cluster of the factor in the promoter, -1000 to +100 bp from the transcription start site

Bound genes, continued:
ENSG00000273724 ENSG00000231827 JTB SGCE ENSG00000256378 ENSG00000276015 GPS2P2 RNLS STK11 AC245052.1 LOC124904039 MFSD2A TTC32 HLA-A KIAA0753 RPL21P110 MIR548H2 CDK20 ENSG00000229947 FBXW11 NSMAF AL512288.1 ENSG00000280151 GALR3 UHRF1
ZNHIT2 PARP11 HSD17B12 MIR152 APBB1IP FOXS1 CTSB SLC16A14 CCT5 LOC124903567 APOLD1 ADD1 MLECP1 LINC01354 CYB5R3 FSAF1 CDCA5 ABHD18 TMEM72 NBPF11 DROSHA ENSG00000214041 PAX9 LRRC4 SKA2
PLSCR1 FCMR ENSG00000260572 SPATA12 KCTD17 SBF1 ENSG00000249069 MT-ND1 ERBIN RNA5SP374 DNM2 BLNK PRKCA SNORA50C DSEL ENSG00000223669 MDGA1 AC022167.1 ENSG00000125514 AC009630.3 TFDP1 RMND5B EEF1A1P23 NTRK1 ENSG00000283445
AC024270.3 ATF7-NPFF ENSG00000279992 ENSG00000242992 OR9Q1 RNU5E-6P ENSG00000166848 SNORA63E SCFD2 RBM42 TRIM36 SENP8 ENSG00000279722 ATM DENND4B RIIAD1 CNIH2 EFNA4-EFNA3 LOC124903619 LOC105379230 CDKL5 MIR181A2 AOX2P RNU6-316P COL27A1
NR2E3 LINC02848 LPGAT1-AS1 ENSG00000217557 DERL1 TNNC2 RN7SL311P B3GALT9 GGT1 ENSG00000235988 CKB ENSG00000249293 ADAM17 GFM1 PRDM4-AS1 ENSG00000235102 PKP4 ATG4A ENSG00000240774 LOC124904983 TMEM161A ENSG00000279884 MRM1 LINC01426 ENSG00000224616
UBE2V1P6 NDUFV2 GFOD3P ASF1B GALNS IGLCOR22-2 PELATON SELENOF ANO1 SLC2A9-AS1 CLEC6A SYN1 TMCC1-DT AC011700.1 ENSG00000174840 LINC02352 USP26 DNAJB6P6 RBM3 ENSG00000118976 ENSG00000223473 CIMIP5 CHMP5 FAM50B AC131210.1
ENSG00000237054 BTG1 SHANK2 SMCR5 ENSG00000175604 SND1-IT1 TESMIN JUNB MALAT1 HLX DDX11 RPL12P45 AC139712.3 ENSG00000253204 LHX1 CHMP1B ENSG00000272546 AC073957.2 ATP8B4 MTA2 GRB10 ABCE1 WEE2-AS1 AC004466.1 TTF2
LOC100421028 SAXO4 HOXB8 RN7SKP2 RNU6-440P PDCD6IP-DT WAPL-DT NRG1 DSCR9 TRAJ12 ENSG00000230183 ENSG00000267360 ENSG00000281548 TKFC MIR589 CAPG LOC105375233 ENSG00000231711 MS4A6E JAM2 AGGF1 PDE2A PCED1B LIAS MIR3155A
ENSG00000227175 CLUL1 NOXA1 RNF2 PWP1 CFAP410 TRIM16 ENSG00000257246 PLA2G7 NUPR1 RRN3 ITM2C SIX5 ENSG00000250678 ENSG00000250762 FAM90A1 OSTCP3 PAWRP1 LINC02902 UPB1 CPSF4L ENSG00000233730 PPIAP64 ENSG00000281613 OPRL1
ATP5MJ OR2W1-AS1 FOXN3-AS1 RN7SL472P DMTF1 LNX1 SNX10-AS1 TPRG1L IL17D SCN9A TNRC6A BOC NAPSB RPS8 TFRC DENND3 WDR38 LINC02889 SNX5 ENSG00000234562 AL355306.2 ENSG00000237141 GON4L ATOH1 SH2D6
RPL13A HAND2-AS1 RET SANBR RNU6-173P ENSG00000278621 SNX22 AC012442.2 ENSG00000226945 MBD2 BOLA1 RER1 ENSG00000258148 ERI3 AC008592.2 PCDHB14 ZNF829 MAGOH-DT AC124312.2 STAT4 H1-2 CCNYL7 ENSG00000259786 XIRP1 ENSG00000276991
SERTAD1 CKAP2-DT ENSG00000272822 ENSG00000263063 ENSG00000265818 SCAMP2 PSAPL1 MIR6879 DNAJB6 TMEM198 RPUSD4 ENSG00000258082 CABLES1 SYNGR1 ZNF286A ENSG00000265257 LACTB2 IFI27L1 SPTBN1 RIPK3 POLR1F AC067930.3 GLIS2-AS1 IFT88 ENSG00000278708
ENSG00000245526 KLHL42 GLYAT ENSG00000254275 CLIP2 KEL PRPF39-DT LOC101928372 ENSG00000206144 COX6CP7 LINC02798 PMS2 ENSG00000271240 ENSG00000266824 C8G AL132875.2 PDE3B PCDHA4 ENSG00000244295 H3C7 RPL18A NBPF19 LOC124900444 MICF DEPDC1B
RNU6-8 HRK MTMR9LP LHPP ENSG00000254929 TMX4 LINC01149 SELENOW LINC01436 CD68 PDCD1 ATP6V0E2 FAM120B ALG10 IL27 AC130371.2 ATF6-DT HORMAD2-AS1 LEMD2 BCLAF1P2 TEX28 RNF8 OR5J1P LRRC17 AREL1
ZBTB25 ENSG00000267874 SLFN5 RNU6-1227P ENSG00000248050 LOC105374593 YTHDF3P1 CD300LD SCMH1-DT GOT2P1 LINC00886 OSGEPL1 AC002551.1 AC074327.1 PLK1 XRCC5 STUB1 SPOUT1 APBA3 TDRD9 RN7SKP134 ENSG00000230565 PPP1R17 ZNF793 CHST13
LINC00896 ENSG00000235522 ENSG00000232882 GOLGA8B ENSG00000282996 MARCHF10-AS1 ENSG00000261595 AC008738.1 KBTBD4 SPRR3 YPEL1 ENSG00000105793 SCTR AP4B1-AS1 IL23A EIF4EBP3 ENSG00000224039 ENSG00000248235 ENSG00000166104 SULT1A2 ZNF703 ENSG00000235888 RN7SL535P DPP8 TGM6
AC110792.2 ENSG00000226213 ENSG00000261717 FUBP3 LAMB3 GIMAP2 RFTN2 ANXA11 CST9 RPS12P12 ENSG00000266117 RNASET2 GPALPP1 TIAL1 AC010761.5 LRRC75A MAGIX GC KLHL34 CPEB2 TNFSF14 MIA2-AS1 ZNF394 ENSG00000279026 AL731566.2
TMEM144 AL031963.1 PRCD IKBKB SAMD8 ZFP28-DT AC021491.4 BPNT2P1 TRIM69 AC006480.2 H2AC20 H2AX RN7SL282P SLC47A2 FAM131B-AS2 PXDNL LOC124904332 AL355472.3 ENSG00000267764 RNU6-821P RPL28P5 CPT1B AP001596.2 ENSG00000277408 RGS6
AXL BCL3 SEMA6C ENSG00000261227 LINC00494 AC073389.1 LOC100131496 LOXL1-AS1 ENSG00000242951 C9orf163 AL355483.1 ENSG00000250048 PRDM10-DT CLNK COX7B DNTTIP2 C2 MIR5002 RPS18P3 DIP2C-AS2 CHKA AAMP ENSG00000249055 ERLIN2 H6PD
DNASE1L3 CEP72 SNRPB PTPRD GRHL2-DT RNF4 MBOAT2 ENSG00000247199 KRTAP10-6 LERFS ENSG00000258311 AP001267.4 HMGB1 PTPN2 ENSG00000260281 TSPOAP1-AS1 ANKRD33 HPS5 ADRA1B AC084018.1 ZNF107 RPS6KB1 ENSG00000255169 STK32B SNX27
TRBV17 RNU6-324P ENSG00000264245 IFT122 CLASP1 AC108727.2 EGFL8 HACL2 FRG2IP GAREM1 PLA2G12A ENSG00000233547 AC106874.1 LAMA4 PTH2R ABHD14A ENSG00000240163 AC100788.1 ENSG00000258425 ENSG00000227766 TTLL11-IT1 LINC01695 ENSG00000270069 DYNLL1 WASHC2FP
KCNE4 ENSG00000260519 GAS5 VTRNA1-3 C1orf198 BLK SCYL2 SIMC1 MIR3613 AL132711.1 SUSD1 ENSG00000271275 ENSG00000227737 CD53 NYNRIN CFB AL358876.2 IGHV3-35 LMO2 LOC124902062 YARS2 REEP5 AC025165.4 AC087518.1 RPL15P11
YBX1P9 RN7SL566P MED1 MTCO3P20 GJE1 HDAC1 RLIM ENSG00000226355 AC006974.2 AL118522.1 ENSG00000235232 CTBP2P4 ARF6 NTNG2 ZNF713 NSDHL ATP5F1B AC017083.1 MIR4480 SLC23A1 NMTRQ-TTG12-1 DIAPH3 TXNRD3NB ENSG00000226243 FUBP1
MANCR PRICKLE2-DT TM2D3 ENSG00000278077 LINC02201 ENSG00000225920 MOB1B AC090948.2 TRAPPC12 FAM87B DHCR24 RGPD8 SEPTIN10 TONSL ENSG00000197912 SAMD4A ENSG00000249747 BBX CCDC14 DHX15 AC005520.5 SDR42E2 TMEM107 LOXL4 LOC158434
KLF17P2 VPS33B ENSG00000229338 CEP192P1 LOC124909496 AC012615.4 ENSG00000253266 NCAPG ENSG00000203497 AC010267.1 SH3TC2-DT ENSG00000236643 C1QL4 RN7SL359P DDC-AS1 MKRN3 AP000593.3 ENSG00000269110 ZNF514 ENSG00000251775 AC018926.1 WDR59 OSGEPL1-AS1 AC015819.2 MTFR1
FTH1P9 KIF22 SLC41A3-AS1 SP6 FASTKD5 ABCC1 AC005730.3 LSAMP ENSG00000271119 IDH2 UBE2L6 MIR6081 DDX55 TTI2 ANKRD60 GEN1 ENSG00000250214 DOCK8 DNHD1 ENSG00000228702 ENSG00000265460 MTAP AC006441.1 REEP4 PITPNA
ENSG00000279672 LBX1-AS1 AL592430.2 AC011840.3 ENSG00000228211 ANKRD28 SLC19A2 GOSR1 SLC25A40 ADM5 ENSG00000226510 EP400P1 MOB2 LOC105371789 KCTD8 EHBP1 TUBA8 AC004854.2 GUCY1B2 UQCC5 LINC00592 ENSG00000250929 ZNF182 TRAV40 DIRAS2
RNY3P16 ZNF772 RPRML ENSG00000276426 CEBPD ERI3-IT1 ATP6V0CP3 EN2-DT INPP4A ISL1-DT AC064807.4 LINC01275 RNU6-831P ENSG00000279816 PRR5-ARHGAP8 SLED1 TAS1R2 ENSG00000244676 ENSG00000229093 LBH SLC39A11 SGF29 AP000640.1 ELFN2 AC004466.2
BTG3-AS1 B9D1 RPL34P24 MTATP8P1 COLEC12 ENSG00000273767 TMC6 ENSG00000223884 TAL1 AP004609.3 AL451042.1 CTSK ENSG00000265126 FBXO21 SEZ6L2 AP3S1P1 RPL19P5 KLK2 UAP1L1 MYLKP1 ITFG2-AS1 CDKN2B DOP1A ZNF782 MIR6867
BTG4 MYL9 AC069366.2 LINC02482 ENSG00000251171 HCRTR2 RNU6-322P DNAJC14 RMDN3 ENSG00000281248 KLC1 PAQR5 AC138028.6 C3orf52 NRCAM RPL17P45 ZNF29P AC092155.1 AC011897.1 RNU7-75P AC015802.5 KXD1 UTP20 RIPOR1 AL353803.4
IGFL1 BAZ2A ZNF92 ENSG00000224188 ENSG00000251250 RPS6P3 MKNK1-AS1 ENSG00000260326 AFAP1L1 SLC25A1P5 EIF1P4 VCAN SRPX MIR6830 GON7 PCDHGB5 AL592430.1 SAP18P1 CDYL2 AC037486.1 PGLYRP3 ATXN1 TRIP6 ENSG00000268083 PDLIM5
MSI1 ENSG00000267120 RPS27A LOC105375070 CD2AP AL121852.1 PLEC ENSG00000233129 STRIP2 ENSG00000254635 RPL23AP52 CUL1 RPL21P64 WAPL AL162151.1 ENSG00000227543 ELL ENSG00000150526 AC099786.1 LRRC20 FHL2 ENSG00000237171 ENSG00000231503 RMP64 GORASP1
LOC642474 AMBRA1 ATP6V1C1 PGPEP1L MIR4422HG TMEM101 AL157392.4 KNTC1 RERGL SNORD18C CA5A RNU2-63P AC087742.1 COL12A1 MUC1 LINC00933 ARAP2-AS1 GGN RPL7AP22 INSIG1-DT CSRP1 MPP2 LINC02209 ENSG00000244036 LINC01303
KRTAP3-1 RNU2-51P SNORD41 CEACAM16-AS1 CDRT4 RNU7-134P ATP10D BNIP3P1 AP005202.2 SMIM9 IRX2 MIR4257 AGAP1-IT1 FAM81B ENSG00000227054 SMIM20 CMTM7 IL6ST AL135910.1 ENSG00000279161 SLC52A2 GPN2-AS1 SCAF8 GAU1 RBISP4
CHEK2P2 ENSG00000217897 AC025171.5 ANKRD18FP MDGA2 HERC6 TRAJ16 ENSG00000205534 RNU6-592P PTPRF DZIP3 NREP-AS1 AL162430.2 FAM86KP RN7SL630P ENSG00000273217 PIRAT1 IGSF3 EPHA2 CILP SYN3 RRAGC TTC36 ENSG00000227666 PIP5K1B
COMP ASPM MIR4519 SPNS2 SLC44A3-AS1 SYT9-AS1 ENSG00000279689 LEKR1 RPH3A ENSG00000232855 PRIM1 ENSG00000280537 ENSG00000280187 ZSWIM1 ATP6V0E1 LINC01471 CD37 ENSG00000267618 HELQ ENSG00000227163 HAS2-AS1 MSL1 SCRN2 CA11 RNF150
ZNF777 SPACA4 ENSG00000275647 ENSG00000278941 FADS1 PPP1R14B-AS1 AL121772.2 ENSG00000215110 LOC102724637 ENSG00000280675 LARP7 ZNF502 ENSG00000251518 EXD1 ENSG00000278324 AL008718.2 LOC388282 FIRRE NAA40 HIVEP1 RNA5SP39 RPL9P14 NBAS ENSG00000124593 XKR6
ENSG00000248515 ENSG00000248444 AC015853.2 S100A11 ENSG00000277460 AL133481.1 PDSS2 LBHD1 METTL22 NPTN CLSTN1 RETNLB BRINP3 TMEM151B VMA12 ADAMTS9-AS1 SPSB1 AC015871.4 AC034238.2 ATP2C2 VEPH1 AC074212.1 TSPAN2 H2AC17 LINC00501
KRT18P62 ENSG00000232238 USP24 NUP50 TECRL MYL12B AP002478.2 WTIP PLEKHM3 AL031600.3 MIRLET7E TMEM161B ASB8 MIR554 SNORD84 RNU6ATAC KIAA0408 LINC02744 MSL3P1 AC022441.1 F7 RPS3 SET HEG1 ENSG00000228933
ENSG00000249590 MIR4695 ARHGEF4-AS1 TIMM8B SRARP ARMC1 MYOM1 ADAT3 ENSG00000267239 ENSG00000253570 ENSG00000279017 OR7D4 RNU6-295P ENTHD1 BPI ENSG00000270549 AC011472.4 ENSG00000279236 TEX26 HPCAL4 RNA5SP451 PIGV RPL9P12 HELZ2 MED13
AC023302.1 MYO1G SIX1 KLF14 AP005264.4 AC132217.1 ENSG00000279958 ENSG00000279044 ENSG00000237274 NSMCE1 CCDC148 ENSG00000214748 TMCO6 ERC1 ENSG00000232874 HYDIN ENSG00000223774 AF107885.2 ENSG00000236900 AC128709.1 ZNF821 PMEL MNX1 ENSG00000237982 MCTP2
LINC01766 PACS1 PLA1A ENSG00000271654 NEURL2 SRSF2 ZNF75D RNU6-331P RNU6-708P DPRXP3 CCDC127 KANK3 IGFL4 SNORA73A CCS CCND1 CRYBB2P1 OTOGL GHR CTNNA1 TMEM74 KLHL11 AC110921.1 IFT70A GABRA3
ADGRL3 QTGAL STK36 SLX4 AC063919.1 AL442067.2 ZNF468 GALNT10 AC005972.3 TRIM3 USP30 AP4M1 ZNF555 PRH1-PRR4 TUBA3FP AC139530.3 RN7SL804P MORN3 AP003354.2 RN7SL582P PFKFB3-AS1 URB1 MIR6777 ZNF155 LINC01359
LDAF1 ENSG00000229155 AC012313.7 ALKBH2 GUCY2C PDCD4 FO680682.1 ENSG00000234170 ENSG00000257954 BCAS1 SEM1 ZG16B G2E3 PIM2 C6orf132 PFDN2 CEMIP2 ENSG00000262560 AC139887.1 MAEA AHDC1 TUBB4B AL109923.1 WNT9A ENSG00000254732
PKP1 EIF2AP4 ENSG00000254027 AC008667.4 ENSG00000278995 NMI AL645939.4 RN7SL36P MYT1 TCP1P3 FGL1 OR5M3 MIR3197 BMERB1 ENSG00000277694 MIR4491 ENSG00000224669 MIR5739 ZNF215 LINC01069 RPL21P74 DNAJC17 RABGEF1 PNMA1 HCFC1
SMIM15 POLH RABGGTA AC025174.1 AC079834.2 ENSG00000227073 ENTPD2 ENSG00000270280 ENSG00000228804 ANXA6 UNC13B SNPH THBS4 MIR3119-2 MIR409 SMARCAD1-DT EXOC6B ADAT1 ENSG00000227758 TBCK RN7SKP55 SNORD113-3 CLEC18B OTUD1 LINC01549
STAP2 LOC101928093 TRPC6P9 OR2T4 ATP5MC1 PARLP1 PRDX4 RPL31P57 ENSG00000228674 ENSG00000238221 ENSG00000270324 AL139424.1 EGFL6 ENSG00000226580 ENSG00000260018 TARBP2 EGFLAM-AS2 AC099343.2 DHX16 AC007834.1 AC108704.1 FAM76A GINM1 ACY3 SH3D19
LINC00207 MIR6894 THG1L MIDEAS-AS1 DHRS4 DCLK3 TIMM50 HOXC-AS2 LINC02965 ENSG00000277496 TTC9B AP006623.1 FYCO1 ENSG00000228485 LOC124906712 HDAC4 ENSG00000255518 UGT2B10 ZNF667 TFEB RHOQ ADAM12 LINC02011 KBTBD6 KDM4D
RNU6-1265P FAR2 ENSG00000259164 CERS6-AS1 ILDR2 HERC1 COG7 SLC4A4 LINC02411 ENSG00000283338 SLC39A5 AP002812.2 AC022706.1 ENSG00000232101 GBP2 RPL7P57 ZNF816-ZNF321P SAAL1 TNFSF18 BBIP1 ENSG00000228601 STBD1 LINC02958 FAM3D LIMK1
RNA5SP151 DUSP14 LOC124903092 KLHDC10 CLDN14 CFAP144P1 PRCP SYT12 GRAMD1A ENSG00000251549 XYLT2 TRIM38 AAGAB IGFL2-AS1 DCTN4 SLC2A14 ZNF616 GOT1 LOC124900307 RAB3GAP1 TRA2A PSME2 NUBP1 TMEM273 LOC124902337
LINC02817 SLC6A8 E2F8 ENSG00000214890 CPA4 CDKN1B PEX19 STX2 DLD RPL17P28 GARS1 AC005632.3 HOMER2 UBE2R2-AS1 NCOA2 RCE1 RNU6ATAC2P ENSG00000279199 AC118754.2 RPL23AP42 ZNF596 ENSG00000249950 AC009320.1 ENSG00000231304 ENSG00000259572
AP000944.1 HIRAP1 FDPSP3 AC025437.3 ENSG00000276156 DICER1 TXNIP MIR378F FOXB1 PRR23A ZNF282 RNU6-1036P COMMD10 KLHL2 ENSG00000249840 NUCB2 HPF1 ZNF69 ENSG00000280335 ENSG00000223910 FAM174B TMEM67 AC090696.1 ENSG00000280890 PTGER2
DEF8 RPL36AL STK16 TERLR1 NPDC1 KIR3DL2 ZHX3 AC104777.1 NUFIP2 RPL34P22 RNU6-1289P SMARCE1P3 SELENOM AC020978.7 KMT2C MRPL27 ITGB1BP2 LOC101060119 MACIR KIF5A AL035696.1 LINC00868 UBE2Q2 SDAD1-AS1 ANKRD13C-DT
LOC122394732 CNTFR ASAH2B AOPEP ENSG00000275110 ENSG00000253853 HYAL4 CNOT11 CCM2L CCT8P1 VEGFB LINC02693 ZNF710-AS1 KLF4 SIM1 ENSG00000279250 RPL21P23 MIB2 ENSG00000258998 MIR2113HG ZC3H14 ENSG00000232603 RNF26 PPM1M AC112907.3
ENSG00000260170 RARRES1 USP27X BACE2 TRAV20 TAMM41 NCKAP5-AS1 ZNF385D-AS2 AC105105.2 PRKG1-AS1 SIGLECL1 ENSG00000257894 LRRC2 MIR4457 MTOR-AS1 ZSCAN16-AS1 ENSG00000230515 PICART1 TRAJ49 ENSG00000255239 STAT5A ENSG00000237522 RAD21L1 SPAAR C16orf82
HAT1 NSMCE4A ZNF432 DRC8 ENSG00000213888 AP000755.1 ENSG00000234267 RAB11FIP4 PSAT1 LOC124901990 DNAJC10 MAP2K4P1 ZNF33B DYRK3-AS1 RPL3P6 KLF8 DENR SIPA1L2 AP000911.1 DNMT3B ENSG00000240197 MSH5-SAPCD1 SOD3 AC024619.1 FGF4
LPXN AC013644.1 PRKD3 H4C9 MIR1283-2 AC018521.7 NKAIN1 COPS8 PSMD8 PAQR9 ENSG00000196301 GOLGA7B KRT7-AS NPLOC4 TEX2 FAM241B ST7-AS2 GPA33 GCSHP5 LINC00486 AC002456.1 THEM4 Z99943.1 CDC42SE1 DHRS12
LYPD6B ENSG00000245330 ENSG00000258064 CSK SNHG15 RN7SL683P RNU6-1198P HPS1 ENSG00000259179 MYH6 SNIP1 AC132938.2 RNU6-703P AC108673.3 POU1F1 LOC105371574 RAB11B ARHGAP25 FIG4 ENSG00000231525 ENSG00000239912 ENSG00000283201 SETDB1 ZNF652 C3orf49
GZMB AL354919.1 RNU6-293P YWHAH-AS1 PIK3R1 PHACTR3 KCNQ1OT1 DNPEP AL023803.3 PRXL2AP1 TMEM52B NME5 NIN TMOD3 CCR5 RN7SL52P APP AP001453.2 KSR2 CYP4X1 CDIN1 LACTB PGM3 TMCC1 LOC105374768
HCN1 HYI-AS1 RNA5SP60 CHMP1A RNA5SP364 LOC124900423 ENSG00000279393 AC005393.1 RYK RPS21-DT ELAC1 ENSG00000282804 TMEM108 HMGN3 AC115622.1 ENSG00000274934 ENSG00000258513 RMDN2 ENSG00000277324 PFAS ADAM10 STK33 GSTO2 FBXO9 KCNQ1-AS1
CEP295NL CFAP298-TCP10L ZNF568 SAR1B CYP1B1-AS1 WARS1 RABGAP1L IL16 MOGAT3 LOC100419318 ALDH3B2 TXNDC16 URAHP ENSG00000251526 GPR42 SLCO5A1 PPP1R16B MIR7845 ENSG00000231770 AC068389.2 CYP4F26P ENSG00000232646 DNAJC13 MTND2P28 CCDC124
LINC01550 CCZ1 LOC124902101 SNORD3H SMPD3 TMED8 DPRXP2 RPL36 RBMS3 GNB5 MIR5695 PKP4-AS1 NID2 ENSG00000279322 VAPA LOC101929227 LINC01558 BICDL2 AC013799.1 Z93930.2 TIPIN AL139120.1 LOC124901048 SUPT7L SP140
ENSG00000276185 SLC52A3 SQLE SPECC1-DT SPMIP3P1 Z99774.1 LINC02310 AC005908.2 CENPC ENSG00000281825 LSM14A AC116366.1 DOK3 ARHGAP44-AS1 PNMA2 EPS8L1 GSPT2 RFX1 ZIM2-AS1 AARD KIF6 RHOU MTND1P8 MTCYBP18 HIP1
RCOR2 OR5B19P NOCT RPL39 ANKRD33BP1 CDON NFE2L3 MIR412 SCG2 EPHB2 ENSG00000273341 ENSG00000258999 PKN1 AC040914.1 MKS1 DDX42 MRPS31P5 RITA1 PRKCQ ZNF471 LHX8 ARHGAP35 ZNF783 AC084879.2 ENSG00000271190
GPR161 ATP8A1 ENSG00000279362 PCBD2 SNORA71D LINC00302 ENSG00000231547 TNS2-AS1 AC008115.3 SLC35B4 CRB3 ENSG00000233995 ENSG00000280200 SH3GLB1 ENSG00000271938 DHX30 TNFSF12-TNFSF13 EPB41L4B CTBS HMGCL ENSG00000224479 SCG3 ZNF778 AL356966.1 SAXO5
RPS6KC1 FDX2 STX1B ENSG00000283483 ZCCHC2 LINC02727 CDC42BPG LOC105369728 NBR2 ENSG00000268543 RNU7-121P LOC100419293 AL357500.1 ARRDC3-AS1 HCFC1R1 TTLL4 MXD3 MATN1 ARL8A ACVR2B-AS1 WDR37 PRKAG1 ENSG00000269119 NR1I3 LINC02572
CACNA1E NEURL1 ENSG00000270344 SMIM29 MAP3K6 AL020994.1 ENSG00000204183 RTL8B RFTN1 RPL35AP29 CCR9 ENSG00000252787 AL359182.1 ZBTB35 ENSG00000269352 AL603840.1 SERPINH1 LOC124904767 CAV3 CCDC163 LOC124903037 PSD DNAH3 LINC02083 ZNF594
AR S100A16 MRNIP-DT ENTPD8 ENSG00000278997 MIPOL1 RARA-AS1 RN7SL30P CHCHD6 EPRS1 SNORD114-6 FCAMR ST13 TAP1 FLT3LG NKX6-3 EIF4E1B CLHC1 RNA5SP116 ZNF91 AC010425.1 ENSG00000227710 GDE1 SNORD12B S1PR1
SLC4A2 RPP38-DT PRKG1 C1orf74 CTDSP2 AL160153.1 AADACP1 AASDHPPT SBSN NLGN4X NT5DC1 MIR516A2 ANAPC7 DNAJC19 RN7SL297P RAG2 ENSG00000254554 MEI1 ENSG00000228169 ENSG00000281311 LIN28B RHOD AC245052.7 CUX2 ZNF146
TARDBP BST1 GRHL1 MIR219A2HG NBPF14 SAMD10 MBD5 ENSG00000281656 C3orf18 ENSG00000229999 AC020922.3 LRIG2-DT ZBTB41 ENSG00000235084 RHOXF1-AS1 ATPSCKMT GNB1 LINC02057 PRNT ENSG00000235449 AL136361.1 ENSG00000231210 MT-TG ENSG00000258193 AC009505.1
RBM26-AS1 MIR1915HG SRCAP-AS1 TBCD ENSG00000237938 ENSG00000268889 H4C8 PARD6G TAF13 ENSG00000214125 TOMM70 MIR181A2HG CLCN5 AC005614.1 RN7SKP253 SMIM35 FAM149DP SCARNA8 ENSG00000250061 MLX MTND1P9 ENSG00000224579 ESYT1 RN7SL445P ENSG00000230212
TMEM139 CHFR ATP5MGL DPT RNF11 ENSG00000279022 HEATR5B AC002310.4 ENSG00000240216 AC044839.2 SDF2L1 UCHL5 GMEB2 ITGB8 SYT17 RNF207 ALDH3A1 EEF1B2P3 TMBIM4 LRCH2 MARS1 ENSG00000268186 LINC01191 CACNA1I CPLX3
AC025283.2 ENSG00000233170 ENSG00000283440 ARHGAP23 AC026202.2 CELA3A SNORA75 RNU6-891P NDUFB7 RNU7-172P ENSG00000249519 PTPRVP TWIST1 RAPGEF3 ENSG00000223313 ENSG00000259280 GTF3C1 ENSG00000259753 ENSG00000213467 CTCF PAGR1 KCP HSPD1P8 ZNF770 ENSG00000237470
SNORD32A ENSG00000258591 MAPK10 ENSG00000229048 GDPD5 AL928596.1 PPP2R3A MIR33B CMPK1P2 AC093117.1 INTS7 AC004083.1 CCDC200 ENSG00000249664 SLC66A2P1 RWDD2A RPS3AP3 LRRN2 LINC01342 POLG RAB11FIP5 ENSG00000249924 RAD9B SAT1-DT POM121C
ATG14 PAQR4 ERCC6L2-AS1 NANS CCDC175 AL591895.1 ENSG00000270798 GRM1 ZKSCAN2 PFN3 ENSG00000261215 LINC02395 VWA8 ANKRA2 SNRPD3 ENSG00000273269 ENSG00000213297 ENSG00000244310 ENSG00000279819 AC087623.1 NIPSNAP2 ATXN7L3-AS1 ENSG00000235616 AC079031.2 ENSG00000260290
ENSG00000266673 TRMT2B MIR4484 IFNL4 TEFM ENSG00000227227 CHURC1-FNTB SNORD105B RPL37AP2 ODF2 TOMM20 PRSS48 ZBTB22 ENSG00000273297 ENSG00000220541 ENSG00000234142 TGIF1 RNA5SP244 ARSK CERK RBFA ENSG00000269019 ENSG00000281162 MEA1 SH3RF1
ENSG00000278934 ENSG00000244652 MTDH RPL23AP69 ECI1 ENSG00000280571 PCDHGA7 C8orf76 ENSG00000231467 GRM5-AS1 ENSG00000255010 AL360267.1 PLD3 SLC22A20P CATSPERH HCN2 CEP19 H3C9P LINC01893 IL3RA OLFML1 CITED4 SOX9 GLOD5 RN7SL156P
SLC7A4 RPL31P43 FAM117A OFD1P17 EML4 ENSG00000260455 AC005332.6 LOC101927572 ZNF845 LINC02897 ENSG00000265352 ENSG00000176933 SNX18P27 RMND5A ENSG00000270997 RAC1 FASTKD1 RNF157 ENSG00000229559 ENSG00000279438 AC018653.1 DCTN2 EFCAB12 PLAC8 DDX19B
ENSG00000183674 SLC4A3 CLK3 ENSG00000240579 SPATS2L TUT7 ATXN3 ENSG00000269978 LOC100419700 GRM3 MS4A6A EPHA7 RASL12 CNEP1R1 LRRTM3 RCOR1 AC015936.2 ENSG00000251396 ENSG00000248184 SPECC1 PCSK6 APBB3 CNOT4 AUTS2 RNU6-686P
AC133552.5 MIR623 PSG3 RNU6-834P METTL25B KRT18P3 SEL1L AC092803.1 ASIP ATP1A4 RN7SL78P ADAMTSL1 PELP1 ENSG00000145075 ENSG00000281881 AC104063.1 MICAL1 ZNF512B SH3BGRL RPUSD1 ENSG00000265031 NDUFB5P1 FP325332.1 DOCK7 RNU6-533P
AC008494.3 BCAS4 LIX1L-AS1 INTS3 AL137796.1 AL050402.1 ADGRB2 FAM161A SYNJ2-IT1 CFAP161 RNU6-1228P LY6S-AS1 KCTD3 RTTN OSTCP1 ENSG00000271072 LOC105274304 PRR12 AC023137.1 STUM DNAH9 GABARAP TYW2 NCKIPSD TRAJ48
AC023669.2 SNORA78 AL021026.1 HIPK3 UBQLN1-AS1 AP1G1 TIMP1 PNMA8A NKILA ZNF680 ECI2 RRP7A TMC1 AC118755.1 RPS19P1 ENSG00000269243 RRS1 CRIP3 ENSG00000259493 ACTR10 ENSG00000225797 MIR548AW TEN1 ENSG00000233871 CHCHD2P11
ZNF341-AS1 AL133370.1 LOC105372061 LINC02288 EML2 ENSG00000226853 FOXD2-AS1 RNU6-1152P ENSG00000224172 AC078880.4 LINC01206 ENSG00000254601 CDIPT LRIG3 LRRC55 ENSG00000253172 MTCO1P11 ENSG00000238250 RPAP2 MIR4277 CAV2-DT PCBP2 ENSG00000272752 AC018695.4 ENSG00000227540
CHN2 DTL ISYNA1 CDC42EP1 ENSG00000273444 CACNA2D2 SPTLC3 DGAT2L7P RNU6-681P RHO MLLT10 ENSG00000255966 ENSG00000266959 PRIMA1 SNX16 GUCA2A TP53BP1 ENSG00000234323 ENSG00000250100 TMEM255A AC005722.4 CACNA2D4 NDUFC1 AC108002.1 ABCB4
C19orf12 ENSG00000216753 AP5B1 ACSL3 RNA5SP195 ZNF23 AC007496.2 ENSG00000258765 RFX4 BPIFB6 TM2D1 RELA CCL14 MAP3K13 ADPGK ALOX12 MYO1B-AS1 FUZ PPCS ENSG00000253348 NQO2-AS1 PIH1D2 PPT1 ENSG00000243609 EIF3H
MTCO2P30 TST MAOB RNY4 RNU6-289P IGHVII-62-1 MTCO1P19 SEC14L2 SRP14P2 UQCRHL SLC35F4 AGBL5-AS1 FLVCR1-DT CDC23 PPP4C MIR5584 ZYX AKAP10 RNU6-288P ZNF66 ENSG00000257649 AC090510.2 CPS1 AL132712.2 AC012313.9
RANBP2 COPZ1 FABP3 PCYT1B ENSG00000249852 CDC27 ENSG00000230051 AC068295.1 MIR3649 AC073610.2 GFY ENSG00000227702 GAL3ST1 ENSG00000269680 ENSG00000244573 ENSG00000223631 SMPD2 FAAH VPS33B-DT KCTD2 ENSG00000256083 AC068898.1 ZNF56P ENSG00000214820 CEP83
RNU6-1229P FCER1A ENSG00000218499 CHMP6 C1QTNF1-AS1 ENSG00000237279 ENSG00000214020 ENSG00000280401 SORD FMOD SKOR1-AS1 GPR17 ENSG00000238042 MEIS2 OR55B1P VCF2 CCDC117 PCDH9 ENSG00000282381 ANKHD1-DT SP110 STAC3 AADAT ENSG00000263370 APOC1
RSPH9 RNU6-1031P ENSG00000229922 LRP10 LOC105377603 ATXN7 LMOD2 POTEF ENSG00000273084 ZBED3-AS1 AP003419.2 ORC5 LINC02941 RRAS2 IFT81 RBL2 LINC02777 LOC124900529 RNU7-185P PIGY DHRS9 ENSG00000267712 SOWAHC ENSG00000236307 FBXO3
CMC1P2 AHSG CUL9 ENSG00000259609 PTK2B USP36 ENSG00000270896 ZDHHC18 ENSG00000259775 RNU6-1281P CD22 ARMCX3 AC005256.1 AL359979.1 ENSG00000279131 ENSG00000178636 ENSG00000250356 MIR1913 METTL9 TYSND1 ENSG00000234279 CIZ1 ENSG00000258989 FLOT1 AC124067.2
AIRN PPBP SELENOK GTF3C4 NLRC5 HSBP1L1 KLF9 ENSG00000270620 RNU6-251P ETNK1 AC023790.2 AC068025.1 C1orf21 AC121247.1 MIR3692 APOBR UBASH3B KPNA7 ENSG00000231424 ENSG00000225864 ZFAND5 ENSG00000278778 PRICKLE2-AS3 TMEM217 AL023693.1
AL160286.3 MRPL21 AC080013.4 MIR4463 USP49 RABEPK IRF2BP2 DCAKD XXYLT1-AS2 LINC01864 ITIH4-AS1 ENSG00000171714 ARRDC1 AC233728.1 ATP13A2 PDPK1 RNU6-653P IGF2R AC112512.1 ENSG00000215480 MIR3977 AP001062.2 PDE9A LINC02731 CLCC1
KCNK4 LIAT1 ENSG00000225827 RN7SKP164 DNAJB2 ZNF710 MIR664A ENSG00000278004 ENSG00000259854 AL390760.1 AC009806.1 AC006504.7 AC103740.2 LPP GRAMD2A AQP10 POFUT1 ENSG00000231251 AC243312.1 ENSG00000253997 MACC1 RINT1 RPL32P27 LOC124902815 DAP3
CYCSP42 ENSG00000215049 ENSG00000181222 KRT12 AL009050.1 ENSG00000263212 USP34 RBM12B RNU6-1276P TIMELESS Z97198.1 NPY5R USP8P1 ECRG4 SMARCA4 B4GAT1-DT ENSG00000255535 CLRN3 AFF3 RPS2P46 RNF128 TOMM22 AC012501.2 CXXC5-AS1 PGAM1
DDOST ADGRL2 CLVS1 COMMD3-BMI1 EPS15L1 ENSG00000277967 UBE2F PCBP4 MIR3976 NCAPH AL360268.2 LOC100129607 AC008897.2 ZNF501 SNX6 ENSG00000271779 MIR6500 ENSG00000263788 ENSG00000230337 ENSG00000225212 ENSG00000230769 APOC3 MIR580 HAUS4 GUK1
AC008687.3 ENSG00000255104 AC090409.1 AL158211.1 PGBD4 ENSG00000253195 SUMO1 AP001453.1 NAA50P2 MED12 ENSG00000223797 SNORA21 ENSG00000279983 ENSG00000224928 YTHDF1 LINC01968 ENSG00000253899 AC073896.4 VSIG2 ENSG00000245261 LINC00216 HOTAIR STAB2 IQUB DCUN1D4
NRBP1 TTC9C LINC01700 ENSG00000268473 RNY1P11 ENSG00000226822 EGOT TSC1 ALG13 CRTAC1 ENSG00000279935 MTND4P24 ENSG00000277913 ENSG00000250752 LIN54 CSRNP2 MLEC AL139124.1 TRBV5-7 LINC01484 PER3 RAB42 AP003181.1 SMG1P3 ENSG00000225969
SLC29A3 PLA2G5 CWC25 ZNF678 ENSG00000178734 AC011500.3 CEACAM19 KCNE1 ADAMTS10 BX322234.2 GAMT AL162595.2 ENSG00000230882 ENSG00000279982 AP000781.1 ENSG00000276428 LOC105370947 LOC124904695 SVIL IGF2BP2 VPS51P18 ENSG00000281523 HSPE1 H2BC16P AC006115.1
MINCR ENSG00000249216 FAM170B-AS1 RIMKLB OSBP FOXJ2 ENSG00000261496 JMJD7-PLA2G4B CASKIN1 ITIH1 MIR3941 AC006116.4 NUP37 RNU7-157P TNC AC020917.2 AL355802.3 ANKZF1 ENSG00000249514 DENND5A ENSG00000273541 IFT38 AC073316.1 RPS10P31 ENSG00000282432
AGPAT4-IT1 ENSG00000225857 ENSG00000249494 NDUFAF2P1 AC116036.2 MYG1 GDI1 H2AC4 AL357568.2 SLC25A24 PABIR2 ENSG00000283138 ENSG00000234636 SRCAP ENSG00000266728 MAVS RNY1P10 MYO16 FBXW2 CLDND2 DOCK4 ISL1 ENSG00000254182 SCG5-AS1 MIR5088
SOAT2 COL5A1 DUSP1 USP12 MATR3 MINDY4 NTRK2 AC027644.3 OR52S1P CRYBA2 ZNF32 RNU6-1205P RNU7-97P ENSG00000259003 ASB1 MAGI3 GBX1 TMEM147-AS1 ENSG00000188828 ENSG00000259687 RDH11 NSUN5 DNAAF4 HAPSTR1 AC010894.3
NCKAP1L ENSG00000256351 FAM117B KCND2 TMED6 CRAT37 MIR4681 ENSG00000225984 RN7SKP72 DOCK1 ROSSALIND DGAT1 SECISBP2L RFWD3 CRPPA DUSP5 MEOX2 RNU4-88P ENSG00000259215 SNORD36A ENSG00000273049 ENSG00000233937 NBPF1 ENSG00000206090 AC124067.1
ENSG00000213999 RXFP1 ENSG00000236409 SOCS2-AS1 RAP1GAP2 AC092756.1 THAP5 NXN MYCBP GLYR1P1 EP400 ATF7IP FASTKD2 AC025752.1 LARP4 GP2 LOC102723834 ENSG00000196096 H3C1 LINC02351 ZNF300P1 SEC24B-AS1 SMARCC1 TRAJ24 RNA5SP277
TNR ZNF793-AS1 ENSG00000260624 CDK11B CCDC32 RBM11P1 ENSG00000259195 HSBP1 ARIH2OS LOC124900555 MRPL57 USP6NL ENSG00000204528 FLG2 GXYLT2 LINC01229 TLR4 ZNF766 AL592164.1 ENSG00000231265 SLC25A16 GATA6 RNU4-2 MIR3973 SLC4A5
AL031275.1 SPIN2A AC108868.2 LOC124900454 CXXC1P1 COXFA4L2 ENC1 SFXN5 DAAM1 SFRP4 ENSG00000251118 NFATC2 CCDC150 RNA5SP140 AC108721.1 NECAB3 ASNS AC008269.2 LINC01954 MOSPD2 AC012508.2 ZNF571 MTND5P17 INPPL1 TACC2
DPH3 RN7SL869P CD300LG PRPF6 ENSG00000248751 ATP2B4 ENSG00000279811 ENSG00000236533 ENSG00000246877 METTL2B AC009119.2 LRRC8D RNFT2 LOC124904546 ENSG00000268869 RPL3P4 LOC105372480 AC022778.1 NPM1P40 PNPO C8orf48 RNU6-31P ORMDL1 ANKRD20A18P VTCN1
FAM120AOS ENSG00000280138 AC027796.1 AC010761.3 LMNB1-DT KIAA1958 AC007993.2 MAP7-AS1 APRT ATP5IF1 LINC01708 HOXB3 LYPLA2 NEXN AC007953.1 PJVK AC093732.2 ADAM32 ENSG00000258120 SLC17A3 APOF LRRC37A13P COLCA1 AC005379.1 FGF10-AS1
AL136131.3 RRM1 ASAP2 TEX10 ZNF185 ACTC1 EIF2B1 KLHL5 NEK8 ENSG00000197182 RORB MATN1-AS1 LOC124901859 RAB21 ZNF337-AS1 ARMCX5 RPL37P20 LOC101928627 ENSG00000254114 AC023813.1 GBA1LP NOL4L RNU6-951P PGA5 RPL12P12
RBPJ ENOPH1 AC068675.1 SMIM10 ENSG00000224162 AC008443.4 ENSG00000183929 SGPP1 ZNF706 RPL17P19 ENSG00000258352 RNF181 AC080038.2 SLC9A7 ASTN2 ENSG00000225787 ENSG00000186301 ENSG00000228616 NMRAL2P TMCO5A FGFR4 EHD3 CRAT LOC112268198 TBL1X
PITPNB ENSG00000221031 CASP7 ERC2 C1QTNF2 STAG1-DT ATP6AP2 AC068768.1 ENSG00000227799 LRP5L TRAV2 AL121580.1 ENSG00000227133 KRT27 ENSG00000251411 TNS1-AS1 ENSG00000243810 TXNDC9 ENSG00000234426 CSNK1A1 INIP SREBF1 FZR1 LOC105372266 ENSG00000255318

Factor: PPARG (peroxisome proliferator activated receptor gamma)
